GO term: regulation of cell adhesion
Species: Caenorhabditis elegans
Database: Gene Ontology annotations
Description: Any process that modulates the frequency, rate or extent of attachment of a cell to another cell or to the extracellular matrix.
Identifier: GO:0030155
Parent terms: is a regulation of cellular process
Regulates: regulates cell adhesion
Child terms with annotated genes: negative regulation of cell adhesion (2); regulation of cell-substrate adhesion (1); regulation of cell-cell adhesion (3); positive regulation of cell adhesion (1)
Aspect: biological process
Evidence codes: IGI genetic interaction; IMP mutant phenotype

Genes annotated directly (8):
- ced-3 (Cell death protein 3 subunit p17): involved in, IMP (happens during embryo development) PMID:22801495
- ced-4 (Cell death protein 4): involved in, IMP (happens during embryo development) PMID:22801495
- efn-4 (Ephrin-4): involved in, IGI with mab-20 PMID:12679110; IMP PMID:12679110
- egl-5 (Homeobox protein egl-5): involved in, IMP PMID:12679110
- mab-20 (Semaphorin-2A): involved in, IMP PMID:10648234; IGI with efn-4 PMID:12679110; IMP PMID:12679110
- pig-1 (Maternal embryonic leucine zipper kinase): involved in, IGI with ced-3 (happens during embryo development) PMID:22801495
- sma-6 (Serine/threonine-protein kinase receptor sma-6): involved in, IMP PMID:12679110
- vab-3 (Paired box protein 6 homolog): involved in, IMP PMID:12679110

Further genes annotated to more specific terms (5):
dpy-11 lim-8 plx-2 srgp-1 ulp-2
